peripheral osteosarcoma
Homo sapiens, Harmonizome dataset DISEASES Text-mining Gene-Disease Association Evidence Scores

Set type: disease
Association: gene-disease associations from automated text-mining of biomedical literature
Measurement: association by text-mining

Genes (22):
- MDM2 (MDM2 proto-oncogene)
- CDK4 (cyclin dependent kinase 4)
- EMILIN1 (elastin microfibril interfacer 1)
- WDFY2 (WD repeat and FYVE domain containing 2)
- FABP3 (fatty acid binding protein 3)
- SPARC (secreted protein acidic and cysteine rich)
- FOS (Fos proto-oncogene, AP-1 transcription factor subunit)
- GNAS (GNAS complex locus)
- PCNA (proliferating cell nuclear antigen)
- TGFB2 (transforming growth factor beta 2)
- GUSB (glucuronidase beta)
- CTSB (cathepsin B)
- IGF2 (insulin like growth factor 2)
- HSP90AA1 (heat shock protein 90 alpha family class A member 1)
- PTHLH (parathyroid hormone like hormone)
- ALPG (alkaline phosphatase, germ cell)
- ALPP (alkaline phosphatase, placental)
- FRZB (frizzled related protein)
- ALPL (alkaline phosphatase, biomineralization associated)
- BGLAP (bone gamma-carboxyglutamate protein)
- JUN (Jun proto-oncogene, AP-1 transcription factor subunit)
- TP53 (tumor protein p53)
